Organism: Homo sapiens
Source: KEA3, The Kinase Library library
Content: substrates predicted from peptide-array kinase motifs

Predicted substrates (804):
AATF, ABCC9, ABCF2, ABI1, ABL1, ABL2, ABLIM1, ACIN1, ACTB, ACTG1, ADCY2, ADCY9, ADD1, ADD3, ADIPOR1, ADRA1D, ADRA2A, AFAP1L1, AFF1, AFF4, AGL, AGO2, AGPS, AHNAK, AIP,
AKAP12, AKAP6, AKNA, ALDOA, AMOT, ANXA1, ANXA5, AP2B1, APC, API5, APLP2, APP, APTX, ARAP3, ARFGEF1, ARFGEF2, ARHGAP17, ARHGAP18, ARHGAP5, ARHGDIA, ARHGEF2, ARHGEF26, ARHGEF40, ARID1A, ARVCF,
ASAP1, ASDURF, ATF6, ATF7IP, ATM, ATN1, ATRX, ATXN1, ATXN2L, ATXN3, BABAM1, BAG3, BAIAP2, BAIAP2L1, BANK1, BCAR3, BCL2, BICD2, BIN1, BLM, BMP2K, BMS1, BORA, BRAF, BUB1B,
BUD13, C2CD2, C2CD5, CAD, CALCOCO2, CAMSAP2, CANX, CAPN1, CARD11, CASKIN2, CASP8AP2, CASS4, CAV2, CBX1, CBX3, CBX8, CCDC124, CCDC186, CCDC85C, CCDC88A, CCNY, CD226, CD28, CD40, CD5,
CDC20, CDC37, CDC42EP1, CDC45, CDCA3, CDCA7L, CDK1, CDK12, CDK13, CDK16, CDK17, CDK5, CDKN1C, CDR2L, CDYL, CEBPZ, CENPC, CENPT, CEP164, CEP170B, CEP350, CEP72, CFL1, CGN, CHAMP1,
CHD1L, CHD4, CHD6, CHEK2, CHGB, CIC, CISD1, CIT, CKAP5, CLASP1, CLCN1, CLDN18, CLINT1, CLK1, CLK3, CLK4, CLTC, CNOT12, COBLL1, COL17A1, COPB1, CORO1A, CPD, CRACD, CRIM1,
CRIP2, CSNK1E, CSPG4, CTNNA1, CTNNB1, CTNND1, CUL4B, CWF19L2, CYP2E1, CYTH2, DAG1, DAPP1, DBF4, DCBLD2, DCK, DCLRE1C, DDX27, DDX47, DENND1A, DES, DIP2B, DKC1, DLG5, DLGAP1, DNM3,
DNMBP, DNTTIP2, DOCK10, DOCK7, DOT1L, DPF2, DRD1, DSG2, DUS2, ECT2, EDC3, EDC4, EDF1, EEA1, EEF2, EGFR, EGR1, EIF2AK2, EIF2AK4, EIF2S2, EIF3G, EIF4B, EIF4E, EIF4EBP1, EIF4EBP2,
ELOA, EMC2, ENAH, EP400, EPB41L2, EPHA2, EPS8, EPS8L1, EPS8L2, ERBB2, ERBB4, ERG, EVA1B, EVI2A, EZR, FAM53B, FANCE, FASN, FCER1G, FCGR2A, FGA, FGD3, FHDC1, FIP1L1, FLII,
FMNL1, FMNL2, FMOD, FNBP4, FOXG1, FOXK1, FRAS1, FRMD4B, FRYL, FTSJ1, FUBP1, FUS, FXR1, FXYD1, FYN, GABBR1, GARRE1, GBF1, GCN1, GDI2, GDPD3, GIGYF2, GIT1, GIT2, GJA1,
GLCCI1, GMPR2, GMPS, GOPC, GPATCH2L, GPATCH4, GPR37, GPRC5A, GPRC5C, GRB2, GTSE1, H1-2, HABP4, HASPIN, HAUS8, HCK, HDAC4, HDAC7, HDGFL2, HECTD1, HNRNPA0, HNRNPA1, HNRNPA1L2, HNRNPA2B1, HNRNPA3,
HNRNPF, HNRNPUL2, HS6ST2, HSD17B4, HSF1, HSP90AA1, HSP90AB1, HSP90B1, HSPA5, HSPB1, HTATSF1, HUWE1, IDH2, IFRD1, ILK, IMMT, INCENP, ING5, IQGAP1, IRAG2, IRS2, ITCH, ITGAV, ITGB4, JARID2,
JUNB, JUP, KATNIP, KCNA5, KCNJ12, KCNJ8, KCNQ1, KDM3B, KHDRBS1, KHSRP, KIAA0586, KIAA1143, KIF14, KIF2C, KIF3A, KIRREL1, KLF10, KLF2, KLF4, KMT2B, KMT2D, KPNA2, KRI1, KSR1, LARP1,
LARP7, LATS1, LATS2, LCK, LIG1, LIMK2, LIN9, LMNA, LOXHD1, LPP, LRBA, LRCH1, LRCH2, LRP2, LRRK2, LTB4R, LUC7L2, LUC7L3, LYN, MAD1L1, MAP1B, MAP3K20, MAP3K21, MAP3K5, MAP3K7,
MAP4K2, MAP4K3, MAP7, MAP7D1, MAP7D3, MAPRE2, MARCKS, MARK2, MARK3, MARS1, MASTL, MATK, MB, MDM4, MED29, MEPCE, MET, METAP2, MICAL1, MIER2, MIER3, MINK1, MIS18BP1, MISP3, MKI67,
MLPH, MOB3A, MORC3, MPHOSPH8, MPLKIP, MSN, MSX2, MTMR10, MTSS1, MTSS2, MTX3, MUC1, MYCBP2, MYG1, MYH1, MYH13, MYH2, MYH6, MYH7, MYL9, MYO18A, MYO18B, MYO3A, MYOM1, MYOM2,
NAB2, NABP2, NARS1, NASP, NCAPH2, NCOR1, NCOR2, NDN, NEB, NECTIN4, NEDD4, NELFE, NEMF, NES, NHSL3, NIFK, NIPBL, NLGN4X, NMNAT1, NONO, NOP2, NOP58, NOSIP, NOTCH2, NR0B2,
NR3C1, NSD2, NSFL1C, NSMCE4A, NUCB1, NUFIP2, NUMB, NUP107, NUP153, NUP35, OBI1, OCLN, ODF2, OGG1, PA2G4, PACSIN2, PAK1, PAK2, PAK4, PAK6, PALM2AKAP2, PALMD, PAN2, PARD3, PARD6B,
PDCD11, PEAR1, PFKFB2, PFKFB3, PFN1, PGK1, PGK2, PHACTR4, PHAX, PHF3, PHF8, PHIP, PI4KA, PINK1, PKP1, PKP2, PKP3, PKP4, PLCD3, PLCH1, PLD1, PLD2, PLEC, PLEKHA5, PLEKHA7,
PLEKHG1, PLEKHH1, PLK4, PLPP1, PNP, POF1B, POGZ, POLDIP2, POLR1F, POLR1G, POLR2E, POLR3E, PPFIA1, PPFIBP1, PPFIBP2, PPIA, PPIP5K1, PPM1G, PPM1H, PPP1R12A, PPP1R13L, PPP1R3E, PPP2R5C, PPP2R5D, PPP4R3B,
PRCC, PRDM16, PRDM2, PRDX1, PRICKLE1, PRKCD, PRKD1, PROB1, PRP4K, PRPF31, PRPF40A, PRR5L, PRRC2A, PRRC2B, PRRC2C, PSD4, PSEN1, PTDSS1, PTEN, PTGDR2, PTGES3, PTK2, PTMA, PTP4A1, PTP4A2,
PTPN23, PTPRD, PTPRF, PTPRK, PUM1, PUM2, PYGM, PYGO2, PYM1, QKI, QSER1, RAB23, RAB30, RAB3A, RAB3B, RAB3C, RAB3D, RABGEF1, RACK1, RAF1, RAI1, RAI14, RAPH1, RASA1, RASGEF1A,
RASSF1, RB1, RBM15, RBM15B, RBM25, RBM8A, RBMX, RBMXL1, RCC2, RDX, RELT, REPS1, RET, RFC1, RHBDD1, RHO, RICTOR, RIF1, RIN2, RIN3, RING1, RNF213, RNF7, RPA2, RPL4,
RPL7, RPS14, RPS6KC1, RPTOR, RRBP1, RRP1B, RRP8, RSL1D1, RUBCN, S1PR1, SACK1B, SACK1F, SACK1H, SATB1, SATB2, SBF1, SCAF1, SCAF11, SCAMP1, SCAMP4, SCRIB, SCYL1, SDCBP, SEC16A, SELPLG,
SENP3, SEPTIN9, SETD1A, SETD2, SF3B1, SF3B2, SGCA, SHB, SHC1, SHOC2, SIK1, SIRT1, SLAMF6, SLC12A1, SLC12A2, SLC12A4, SLC12A5, SLC12A6, SLC12A7, SLC20A2, SLC25A11, SLC2A13, SLC35A5, SLC39A10, SLC39A7,
SLC4A1, SLC6A3, SLC6A4, SLC7A5, SLK, SLTM, SMAD4, SMAP1, SMARCC1, SMARCC2, SMCR8, SNRK, SNRPC, SNX29, SON, SORBS3, SPAG9, SPECC1, SPEN, SPIRE1, SPN, SPP1, SPRY2, SPTBN1, SRC,
SRCAP, SREK1IP1, SRGAP3, SRRM1, SRRM2, SRSF2, SRSF7, SSB, SSH2, SSTR2, STAG1, STAT2, STK10, STK26, STK3, STK38, STK38L, STK4, STON1, STON1-GTF2A1L, STOX1, STRA6, STRN, STRN3, STUB1,
STX4, STX6, SUCLG1, SUDS3, SUPT16H, SYBU, SYDE1, SYK, SYNM, SYNRG, TADA3, TAF6, TANC1, TAOK1, TAOK2, TAOK3, TARS1, TBC1D10C, TBC1D2B, TBC1D3, TBC1D4, TBL1X, TCF12, TCF20, TCOF1,
TDP1, TENT5D, TGM1, TGS1, THRAP3, THSD1, TICRR, TIMELESS, TJP1, TJP2, TKT, TLK2, TLN2, TLX3, TMEM169, TMPO, TNIK, TNKS, TNPO1, TNS1, TNS2, TOP2B, TOPORS, TOR1AIP1, TP53,
TPMT, TPR, TPX2, TRA2A, TRA2B, TRIM24, TRIOBP, TRIP12, TRMO, TRMT10A, TRPM7, TTC7A, TTF1, TTI2, TTN, TUBA1A, TUBA1B, TUBA1C, TUBA3C, TUBA3D, TUBA3E, TUBB, TUBB2B, TUBB4B, TUT7,
UBAP2L, UBE2E1, UFD1, UNG, USP15, USP34, USP36, USP6NL, UTP15, VANGL1, VASP, VDAC1, VDAC2, VDAC3, VHL, VIM, VIPR1, VPS18, VRK2, VTN, WAC, WASHC2A, WASHC2C, WASHC4, WDR47,
WDR75, WDR91, WIPF2, WWC3, XPC, XRCC1, YBX3, YES1, ZAP70, ZBTB20, ZBTB21, ZBTB48, ZC3H13, ZC3H14, ZC3HC1, ZDHHC8, ZEB1, ZHX3, ZMYM3, ZMYM4, ZMYND8, ZNF106, ZNF592, ZNF608, ZNF687,
ZNHIT1, ZNRF2, ZRANB2, ZRSR2

Kinase: OSR1 (oxidative stress responsive kinase 1)
